negative regulation of chromatin silencing
Homo sapiens, Harmonizome dataset GO Biological Process Annotations

Any process that stops, prevents, or reduces the frequency, rate or extent of chromatin silencing. (Gene Ontology, GO_0031936)

Link: http://amigo.geneontology.org/amigo/term/GO:0031936
Set type: biological process
Association: gene-biological process associations from curated gene annotations
Measurement: association by literature curation

Genes (9):
AICDA APOBEC1 ASF1A ATAD2 ATAD2B HMGA1 PHF2 PHF8 TET1
